Xerostomia
Mus musculus, Rat Genome Database disease ontology annotations

Decreased salivary flow.

Identifier: DOID:9006511
Synonyms: Asialia; Hyposalivation; Mouth Dryness; Xerostomias
Parent terms: is a salivary gland disease
Child terms with annotated genes: HELIX syndrome (1); Sjogren's syndrome (71)
Evidence codes: IMP mutant phenotype; ISO sequence orthology

Genes annotated directly (3):
- Afg3l2 (AFG3-like AAA ATPase 2): ISO from ClinVar PMID:20725928
- Il4 (interleukin 4): IMP PMID:16413168
- Slc12a2 (solute carrier family 12, member 2): ISO from ClinVar PMID:25741868

Further genes annotated to more specific terms (71):
- Aire (autoimmune regulator)
- Apoe (apolipoprotein E)
- Bdnf (brain derived neurotrophic factor)
- Bst2 (bone marrow stromal cell antigen 2)
- C3 (complement component 3)
- Ca1 (carbonic anhydrase 1)
- Ca2 (carbonic anhydrase 2)
- Cast (calpastatin)
- Ccr5 (C-C motif chemokine receptor 5)
- Ccr7 (C-C motif chemokine receptor 7)
- Cd40lg (CD40 ligand)
- Cldn10 (claudin 10)
- Crp (C-reactive protein, pentraxin-related)
- Ctla4 (cytotoxic T-lymphocyte-associated protein 4)
- Cyp19a1 (cytochrome P450, family 19, subfamily a, polypeptide 1)
- Cyp1a1 (cytochrome P450, family 1, subfamily a, polypeptide 1)
- Dgkq (diacylglycerol kinase, theta)
- E2f1 (E2F transcription factor 1)
- Fas (Fas cell surface death receptor)
- Gdnf (glial cell line derived neurotrophic factor)
- Gtf2i (general transcription factor II I)
- H2-Aa (histocompatibility 2, class II antigen A, alpha)
- H2-Ab1 (histocompatibility 2, class II antigen A, beta 1)
- H2-Eb1 (histocompatibility 2, class II antigen E beta)
- Hmox1 (heme oxygenase 1)
- Hnrnph1 (heterogeneous nuclear ribonucleoprotein H1)
- Icam1 (intercellular adhesion molecule 1)
- Id3 (inhibitor of DNA binding 3)
- Ifng (interferon gamma)
- Il10 (interleukin 10)
- Il12a (interleukin 12a)
- Il13 (interleukin 13)
- Il17a (interleukin 17A)
- Il18 (interleukin 18)
- Il1rn (interleukin 1 receptor antagonist)
- Il2 (interleukin 2)
- Il23r (interleukin 23 receptor)
- Il2ra (interleukin 2 receptor, alpha chain)
- Il6 (interleukin 6)
- Irak1bp1 (interleukin-1 receptor-associated kinase 1 binding protein 1)
- Itsn2 (intersectin 2)
- Lta (lymphotoxin A)
- Map3k14 (mitogen-activated protein kinase kinase kinase 14)
- Mmp3 (matrix metallopeptidase 3)
- Mmp9 (matrix metallopeptidase 9)
- Muc16 (mucin 16)
- Muc19 (mucin 19)
- Muc5ac (mucin 5, subtypes A and C, tracheobronchial/gastric)
- Ncf1 (neutrophil cytosolic factor 1)
- Nefl (neurofilament, light polypeptide)
- Nfkbia (nuclear factor of kappa light polypeptide gene enhancer in B cells inhibitor, alpha)
- Phip (pleckstrin homology domain interacting protein)
- Pon1 (paraoxonase 1)
- Prdm1 (PR domain containing 1, with ZNF domain)
- Ptpn22 (protein tyrosine phosphatase, non-receptor type 22 (lymphoid))
- Pttg1 (pituitary tumor-transforming gene 1)
- Reg1 (regenerating islet-derived 1)
- Rorc (RAR-related orphan receptor gamma)
- Satb1 (special AT-rich sequence binding protein 1)
- Selp (selectin, platelet)
- St14 (suppression of tumorigenicity 14 (colon carcinoma))
- Stat4 (signal transducer and activator of transcription 4)
- Tgfb1 (transforming growth factor, beta 1)
- Thbs1 (thrombospondin 1)
- Tnf (tumor necrosis factor)
- Tnfaip3 (tumor necrosis factor, alpha-induced protein 3)
- Tnfsf13b (tumor necrosis factor (ligand) superfamily, member 13b)
- Tnip1 (TNFAIP3 interacting protein 1)
- Traf3ip2 (TRAF3 interacting protein 2)
- Vim (vimentin)
- Vip (vasoactive intestinal polypeptide)
